# arylsulfatase activity

Organism: Xenopus laevis
Source: Gene Ontology annotations
Aspect: molecular function
Evidence codes: IEA electronic annotation; ISS sequence or structural similarity

Catalysis of the reaction: a phenol sulfate + H2O = a phenol + sulfate.

Genes annotated directly (1):
- arsk.L (arylsulfatase family member K L homeolog): enables, IEA; ISS

Genes annotated directly: enables, IEA (5):
- sulf2.S (sulfatase 2 S homeolog)
- sulf2.L (sulfatase 2 L homeolog)
- sulf1.S (sulfatase 1 S homeolog)
- sulf1.L (sulfatase 1 L homeolog)
- arsg.L (arylsulfatase G L homeolog)

Identifier: GO:0004065
Synonyms: arylsulphatase activity
Parent terms: is a sulfuric ester hydrolase activity
